Relations of Homo sapiens SNORD62A in curated interaction databases, through Pathway Commons

SNORD62A interacts with SIRT7 (BioGRID) [PMID 26867678].